Organism: Mus musculus
Source: Enrichr library MGI Mammalian Phenotype Level 4 2024
Set type: genes associated with a phenotype
Resource: http://www.informatics.jax.org/

Genes (9):
Tgfbr3, Osr1, Ryr2, Vcam1, Tbx18, Des, Abi1, Speg, Ncoa6

Gene list: Abnormal Epicardium Morphology MP:0003057
